Organism: Homo sapiens
Source: miEAA, NPInter mature

microRNAs (3):
- hsa-miR-124-3p
- hsa-miR-495-3p
- hsa-miR-5688

microRNA set: PCDH1
